Disease: Tremor-ataxia-central hypomyelination syndrome
Species: Homo sapiens
Database: Orphanet rare diseases and associated genes
Identifier: ORPHA:447896
Parent terms: is a 4H leukodystrophy; is a Hereditary ataxia; is a Syndromic hereditary optic neuropathy

Associated genes (1):
- POLR3A (RNA polymerase III subunit A): disease-causing germline mutation(s), PMID:20640464
